Organism: Homo sapiens
Source: Harmonizome dataset GeneRIF Biological Term Annotations
Set type: biological term
Association: gene-biological term associations from literature-supported statements describing functions of genes
Measurement: association by literature curation

Genes (7):
AKT1, CASP3, EGFR, GSK3B, MAPK1, MAPK3, SRC

Gene list: pp2
